GO term: chemical homeostasis
Species: Gallus gallus
Database: Gene Ontology annotations
Description: Any biological process involved in the maintenance of an internal steady state of a chemical.
Identifier: GO:0048878
Parent terms: is a homeostatic process
Child terms with annotated genes: carbohydrate homeostasis (84); monoatomic ion homeostasis (286); intracellular chemical homeostasis (316); lipid homeostasis (97); inorganic ion homeostasis (232); multicellular organismal-level chemical homeostasis (21)
Aspect: biological process
Further genes annotated only to more specific terms: 474
Evidence codes: IEA electronic annotation

Genes annotated directly (2):
- ADCY8 (adenylate cyclase 8): involved in, IEA
- G6PC (glucose-6-phosphatase catalytic subunit): involved in, IEA
